Curated Gene Ontology annotations of one organism
Evidence codes: ISS sequence or structural similarity

methyltransferase cap1 activity (molecular function, GO:0004483)
- rep (Replicase polyprotein 1ab): enables, ISS

Organism: Scotophilus bat coronavirus 512
